Organism: Homo sapiens
Source: Gene Ontology annotations
Aspect: molecular function
Evidence codes: IBA biological aspect of ancestor; IEA electronic annotation; IMP mutant phenotype

Genes annotated directly (3):
- UNC93A (unc-93 homolog A): enables, IBA
- OXSR1 (oxidative stress responsive kinase 1): enables, IMP (has input SLC12A2; part of cellular hyperosmotic response; part of signal transduction) PMID:16669787
- STK39 (serine/threonine kinase 39): enables, IMP (has input SLC12A2; part of signal transduction) PMID:16669787

Genes annotated directly: enables, IEA (8):
- FXYD5
- FXYD7
- FXYD6P3
- FXYD4
- FXYD3
- FXYD6
- FXYD2
- FXYD1

Further genes annotated to more specific terms (163):
ABCC9, ADRB2, AGT, AKAP9, AKT1, AMBP, AMIGO1, ANK2, ANK3, ANKRD36C, ANO9, ARPP19, ATP2A2, ATP2A3, ATP2B4, BSND, CABP1, CABP2, CABP4, CABP5, CACNB1, CACNB3, CACNB4, CACNG1, CACNG4,
CACNG6, CACNG7, CACNG8, CALM1, CALM2, CALM3, CAMK2D, CAV1, CAV3, CFTR, CHP1, CHRNA7, CLCN2, COMMD1, DDI2, DLG1, DPP10, DPP6, DRD2, DRD4, ENSA, FGF11, FGF12, FGF13, FGF14,
FHL1, FKBP1A, FKBP1B, FLNA, GEM, GLRX, GNB1, GNG2, GPD1L, GPLD1, GRM2, GRM3, GRM7, GSTM2, HPCAL4, ITPR1, KCNAB1, KCNAB2, KCNAB3, KCNB1, KCNB2, KCNE1, KCNE2, KCNE3, KCNE4,
KCNE5, KCNF1, KCNG1, KCNG2, KCNG3, KCNG4, KCNIP1, KCNIP2, KCNIP3, KCNIP4, KCNK2, KCNMB1, KCNMB2, KCNMB3, KCNMB4, KCNS1, KCNS2, KCNS3, KCNV1, KCNV2, LAMP1, LAMP2, LRRC26, LRRC38, LRRC52,
LRRC55, MCUB, MICU1, NEDD4, NEDD4L, NHERF1, NHERF4, NOS1, NPY, NPY2R, NRXN1, NRXN2, PACSIN3, PCSK9, PDE4B, PDE4D, PHPT1, PKP2, PRKACA, PRKACB, PRKACG, PRKCB, PRKG1, PTPN3, RACK1,
RANGRF, RASA1, RASA3, REM1, REM2, RRAD, SCLT1, SCN1B, SCN2B, SCN3B, SCN4B, SGK1, SGK2, SGK3, SLC30A1, SLC5A3, SNTA1, SRI, STAC, STAC2, STAC3, STIM1, STIM2, STIMATE, STOM,
STOML1, STOML3, STX1A, SUMO1, TMC7, TMEM168, TMPRSS3, TNNI3, TSPAN13, WNK4, WWP2, YWHAE, YWHAH

GO term: ion channel regulator activity
Modulates the activity of a channel via direct interaction with it. A channel catalyzes energy-independent facilitated diffusion, mediated by passage of a solute through a transmembrane aqueous pore or channel.
Identifier: GO:0099106
Parent terms: is a channel regulator activity
Child terms with annotated genes: calcium channel regulator activity (59); ion channel inhibitor activity (46); potassium channel regulator activity (66); sodium channel regulator activity (41); chloride channel regulator activity (8)
